Organism: Homo sapiens
Source: Gene Ontology annotations
Aspect: molecular function
Evidence codes: EXP inferred from experiment; IBA biological aspect of ancestor; IC inferred by curator; IDA direct assay; IEA electronic annotation; IMP mutant phenotype; IPI physical interaction; ISS sequence or structural similarity; NAS non-traceable author statement; TAS traceable author statement

Genes annotated directly (74):
- PACSIN1 (protein kinase C and casein kinase substrate in neurons 1): enables, IDA PMID:19549836; IBA; IEA
- ARHGAP35 (Rho GTPase activating protein 35): enables, IDA PMID:19673492
- NR5A1 (nuclear receptor subfamily 5 group A member 1): enables, IDA PMID:17664281
- CPTP (ceramide-1-phosphate transfer protein): enables, IDA PMID:23863933
- VAMP2 (vesicle associated membrane protein 2): enables, ISS
- GSDMB (gasdermin B): enables, IDA (part of cytotoxic T cell pyroptotic cell death; occurs in plasma membrane; directly positively regulates wide pore channel activity) PMID:28154144
- NR5A2 (nuclear receptor subfamily 5 group A member 2): enables, IDA PMID:15723037
- F3 (coagulation factor III, tissue factor): enables, IDA PMID:17469850
- PLA2G7 (phospholipase A2 group VII): enables, IDA PMID:8624782
- APOM (apolipoprotein M): enables, IDA PMID:22204862; IBA
- JAG1 (jagged canonical Notch ligand 1): enables, IMP PMID:22465068
- DAPP1 (dual adaptor of phosphotyrosine and 3-phosphoinositides 1): enables, NAS PMID:10432293; IBA
- SYTL4 (synaptotagmin like 4): enables, IEA; ISS
- SYT1 (synaptotagmin 1): enables, IDA PMID:25973365; IEA
- SMURF1 (SMAD specific E3 ubiquitin protein ligase 1): enables, TAS PMID:22020285
- ARHGAP26 (Rho GTPase activating protein 26): enables, IDA PMID:18954304
- APOE (apolipoprotein E): enables, IDA PMID:4066713; IBA
- APOA1 (apolipoprotein A1): enables, IDA PMID:12810715; IBA
- PRKCI (protein kinase C iota): enables, IDA PMID:8226978
- SEC14L2 (SEC14 like lipid binding 2): enables, NAS PMID:7364757
- APOH (apolipoprotein H): enables, IDA PMID:15486070
- BAIAP2L2 (BAR/IMD domain containing adaptor protein 2 like 2): enables, ISS; IEA
- EPDR1 (ependymin related 1): enables, IPI with lysobisphosphatidic acid PMID:30729188
- CAVIN2 (caveolae associated protein 2): enables, TAS PMID:10191091
- APOC3 (apolipoprotein C3): enables, IDA PMID:11060345; IDA PMID:4066713; IBA
- MAP1LC3A (microtubule associated protein 1 light chain 3 alpha): enables, IDA PMID:15187094; IEA
- APOB (apolipoprotein B): enables, IDA PMID:7126555
- PREX1 (phosphatidylinositol-3,4,5-trisphosphate dependent Rac exchange factor 1): enables, IDA PMID:11955434
- TREM2 (triggering receptor expressed on myeloid cells 2): enables, IDA PMID:27995897
- SNCA (synuclein alpha): enables, IDA PMID:17222866; IEA
- PSAP (prosaposin): enables, IDA PMID:14674747
- GRK5 (G protein-coupled receptor kinase 5): enables, TAS PMID:9813065
- PLA2G4C (phospholipase A2 group IVC): enables, NAS PMID:10085124
- BSCL2 (BSCL2 lipid droplet biogenesis associated, seipin): enables, IDA PMID:30293840
- DYSF (dysferlin): enables, IDA PMID:24239457
- F10 (coagulation factor X): enables, IDA PMID:17469850
- TEC (tec protein tyrosine kinase): enables, NAS PMID:10518561
- ABCG1 (ATP binding cassette subfamily G member 1): enables, IC PMID:16702602
- GABARAPL1 (GABA type A receptor associated protein like 1): enables, IDA PMID:20404487; IEA
- SYT16 (synaptotagmin 16): enables, IBA; IEA
- ANXA1 (annexin A1): enables, TAS PMID:2967291
- OSBPL1A (oxysterol binding protein like 1A): enables, NAS PMID:11279184
- RASAL1 (RAS protein activator like 1): enables, TAS PMID:9751798
- BIN2 (bridging integrator 2): enables, IDA PMID:23285027; IBA
- SGIP1 (SH3GL interacting endocytic adaptor 1): enables, ISS
- OPHN1 (oligophrenin 1): enables, IDA PMID:18954304
- STAP1 (signal transducing adaptor family member 1): enables, NAS PMID:10518561
- ARL6 (ARF like GTPase 6): enables, ISS
- PLA2G15 (phospholipase A2 group XV): enables, TAS PMID:10092508
- SLC9A1 (solute carrier family 9 member A1): enables, IDA PMID:22020933
- PON1 (paraoxonase 1): enables, IDA PMID:10479665
- ANXA9 (annexin A9): enables, IDA PMID:10899159
- CIBAR1 (CBY1 interacting BAR domain containing 1): enables, IDA PMID:30404948
- PLIN1 (perilipin 1): enables, EXP PMID:26742848
- PLA2G2A (phospholipase A2 group IIA): enables, IDA PMID:9032461; IBA
- WNT5A (Wnt family member 5A): enables, TAS (occurs in plasma membrane) PMID:25424568
- AMPH (amphiphysin): enables, IDA PMID:22750946; IBA
- BPIFC (BPI fold containing family C): enables, NAS PMID:12185532
- BAIAP3 (BAI1 associated protein 3): enables, IDA PMID:28626000
- SYT14 (synaptotagmin 14): enables, IBA; IEA
- ANXA5 (annexin A5): enables, TAS PMID:2967291
- PAFAH2 (platelet activating factor acetylhydrolase 2): enables, TAS PMID:8955149
- APOA5 (apolipoprotein A5): enables, IDA PMID:12810715; IBA
- CARMIL2 (capping protein regulator and myosin 1 linker 2): enables, IDA PMID:26578515
- ARHGAP44 (Rho GTPase activating protein 44): enables, IDA PMID:22750946
- SHC1 (SHC adaptor protein 1): enables, TAS PMID:14676841
- NOXO1 (NADPH oxidase organizer 1): enables, TAS PMID:16636067
- AGAP1 (ArfGAP with GTPase domain, ankyrin repeat and PH domain 1): enables, IDA PMID:18954304
- PTAFR (platelet activating factor receptor): enables, IDA PMID:1656963; IDA PMID:1657923
- NME4 (NME/NM23 nucleoside diphosphate kinase 4): enables, IDA PMID:18635542
- BAD (BCL2 associated agonist of cell death): enables, IMP PMID:21081150
- MYOF (myoferlin): enables, IDA PMID:11959863; ISS; IEA
- APOA2 (apolipoprotein A2): enables, IDA PMID:218942
- PLIN3 (perilipin 3): enables, EXP PMID:37268630

Genes annotated directly: enables, IEA (32):
CPS1, DGKA, FAAH, GABARAP, GABARAPL2, GABARAPL3, HIP1, HIP1R, LPAR1, LPAR3, MAP1B, MAP1LC3B, MAP1LC3B2, MAP1LC3C, OTC, PICALM, PLCB2, PSD, PSD2, PSD4, RASA2, RASA4, RASA4B, SNAP91, SPTBN1,
SPTBN2, SPTBN4, SYTL3, SYTL5, UNC13A, UNC13B, UNC13C

Genes annotated directly: enables, IBA (29):
- APOA4 (apolipoprotein A4)
- ARFIP1 (ARF interacting protein 1)
- ARFIP2 (ARF interacting protein 2)
- BIN1 (bridging integrator 1)
- CLINT1 (clathrin interactor 1)
- ENTHD1 (ENTH domain containing 1)
- EPN1 (epsin 1)
- EPN2 (epsin 2)
- EPN3 (epsin 3)
- GLE1 (GLE1 RNA export mediator)
- MTSS1 (MTSS I-BAR domain containing 1)
- MTSS2 (MTSS I-BAR domain containing 2)
- MYCBPAP (MYCBP associated protein)
- NUP35 (nucleoporin 35)
- NUP62 (nucleoporin 62)
- OC90 (otoconin 90)
- PACSIN2 (protein kinase C and casein kinase substrate in neurons 2)
- PACSIN3 (protein kinase C and casein kinase substrate in neurons 3)
- PICK1 (protein interacting with PRKCA 1)
- PLA2G10 (phospholipase A2 group X)
- PLA2G1B (phospholipase A2 group IB)
- PLA2G2C (phospholipase A2 group IIC)
- PLA2G2D (phospholipase A2 group IID)
- PLA2G2E (phospholipase A2 group IIE)
- PLA2G2F (phospholipase A2 group IIF)
- PLA2G5 (phospholipase A2 group V)
- PLEKHA1 (pleckstrin homology domain containing A1)
- PLEKHA2 (pleckstrin homology domain containing A2)
- SYT14P1 (synaptotagmin 14 pseudogene 1)

Shown not to apply (1):
- RS1 (retinoschisin 1)

Further genes annotated to more specific terms (300):
SDCBP, OSBPL8, SNX13, AVIL, MICALL1, PITPNC1, PLCD1, TRPM3, ESYT2, BBS5, EPB41, PLEKHF1, DNM1, JCHAIN, PPT1, LANCL2, SCARB2, KIF16B, GPR12, GOLPH3L, RUBCN, ATP8B1, SYT11, ZFYVE9, SYT12,
AMER2, SNX4, TOM1, ACTN2, RPH3A, TPP1, MYO1G, DAB2IP, PLEKHA8, PLA2G4A, AKT1, KCNJ3, PIGU, SNX22, TPCN1, CPNE3, UCP1, FCGR3B, CLVS2, OSBPL5, GSDMA, FRMPD2, EXOC7, VPS36, CPNE8,
PLEK2, RAPGEF2, SCARB1, PLEKHN1, WASHC2C, PITPNM1, UQCC3, ARAP2, RAB35, ANXA13, WIPI2, PCTP, FZD7, CIDEC, GLTP, STARD10, THY1, TTPA, CERT1, MYO10, PLCB1, ARAP3, SNX9, SAP30L, GOLPH3,
DENND1C, GBF1, CETP, BTK, SNX11, GRAMD2A, GSDMC, SFTPD, DNM2, THBS1, ANXA2, ESYT3, EXOC1, PLA2G4D, MME, CAPG, SNX10, VDAC2, KRIT1, CEACAM5, SNX21, ANXA2P2, PCYT1B, SH3PXD2B, TULP1,
FER1L6, ADAP2, SERPINA5, OPA1, OSBPL2, VEPH1, RUFY4, TPCN2, WDFY1, COMMD1, MFGE8, SNX24, FCHSD2, IRGM, NCF4, CPNE6, SYT13, FCHSD1, ATG2B, WIPI1, RAG2, SMPD3, NRGN, DOC2B, PLEKHA5,
SYT10, KCNJ1, C1QA, SNX5, PLCZ1, CPNE1, ANXA8L1, NLRP3, GSDME, SPATA18, SDCBP2, SNX12, PCLO, ARAP1, TULP3, RAPGEF6, EEA1, IGHM, ULBP2, CD300LF, TLN1, CYTH3, TRIM72, GAS6, ANXA10,
CD300A, WDFY3, APPL2, PHLDA2, KCNQ1, GPAA1, CIDEB, PHLDA3, FLII, PITPNA, ARHGAP32, ABCA1, PLA2G4F, CHMP3, SNX19, CPNE2, PLTP, PLEKHB2, ACAP2, VIL1, WASHC2A, PARD3, OGT, SYT15, GLTPD2,
RBSN, MARK1, PITPNM2, FRMPD4, CPNE7, ANKFY1, PLA2G4B, PLEKHA8P1, PEBP1, APPL1, GSDMD, NME3, CPNE9, RASGRP1, LPAR4, RUBCNL, FGD2, CLVS1, PFN1, ANXA4, DPEP1, ATG2A, PIGK, SCIN, TECPR1,
CIDEA, SYTL2, SYT3, TIMD4, NF1, TWF2, OBSCN, GRAMD1B, PLEKHA3, DEPTOR, CHMP2A, ANXA11, IQGAP1, ZFYVE1, AXL, FUNDC2, STING1, HCN1, FERMT2, PIGT, HAVCR1, PHLDA1, FCHO2, LDLRAP1, WDR45B,
SYT9, C1QC, PIKFYVE, DENND1A, SVIL, SYT15B, PLA2G4E, STOML2, OSBPL10, PFN2, ADAP1, PITPNB, SYT4, SNX14, RPE65, ZFYVE26, ADGRG1, WDR45, KCNJ2, SYT7, PIRT, PCYT1A, SYT2, GPR119, DEFB4A,
ANXA7, CLN6, SYT5, PNPLA3, RCSD1, OSBP, SNX20, VPS13B, ARHGAP9, MAPKAP1, CPNE5, HMGB1, TIRAP, SYT17, ANXA8, TTPAL, VDAC1, SNX27, ESYT1, GAP43, MYO1B, GAB2, TWF1, IQGAP2, PLEKHA4,
VILL, SYT8, CPNE4, SNX3, ZFYVE16, ANXA6, JPH2, SNX18, RNF34, C2CD5, DENND1B, ADGRB1, APOC1, C1QB, AMER1, ZFYVE19, CGAS, RACGAP1, ATP13A2, SESTD1, GSN, ALOX15, ZFYVE28, RS1, ANXA3

GO term: phospholipid binding
Binding to a phospholipid, a class of lipids containing phosphoric acid as a mono- or diester.
Identifier: GO:0005543
Parent terms: is a lipid binding
Child terms with annotated genes: phosphatidylserine binding (61); calcium-dependent phospholipid binding (54); 1-phosphatidylinositol binding (14); phosphatidylethanolamine binding (17); phosphatidylcholine binding (31); GPI anchor binding (9); lysophosphatidic acid binding (8); phosphatidic acid binding (25); phosphatidylglycerol binding (19); phosphatidylinositol phosphate binding (183); ceramide 1-phosphate binding (7)
